Organism: Mus musculus
Source: Gene Ontology annotations
Aspect: cellular component
Evidence codes: ISO sequence orthology

Genes annotated directly (1):
- Hpse: part of, ISO

GO term: heparanase complex
A protein complex which is capable of heparanase activity.
Identifier: GO:1904974
Synonyms: HEPS complex
Parent terms: is a catalytic complex
